Gene set: Polar_cell
Species: Homo sapiens
Database: Enrichr library Jensen TISSUES
Set type: genes or proteins expressed in a tissue or cell type
Resource: http://tissues.jensenlab.org/

Genes (9):
TAOK1, DLG5, PPP1R7, WDR55, NGLY1, OPN1LW, RDX, ARPC5, NOTCH1
